Gene set: Sindbis virus e-2 structural protein
Species: Homo sapiens
Database: Enrichr library Virus-Host PPI P-HIPSTer 2020
Set type: human proteins that interact, or are predicted to interact, with a virus or viral protein
Resource: http://phipster.org/

Genes (51):
- APP (amyloid beta precursor protein)
- ARHGEF4 (Rho guanine nucleotide exchange factor 4)
- ARRB2 (arrestin beta 2)
- ATP1B1 (ATPase Na+/K+ transporting subunit beta 1)
- BAG3 (BAG cochaperone 3)
- BRCA1 (BRCA1 DNA repair associated)
- CATSPER1 (cation channel sperm associated 1)
- CD8A (CD8 subunit alpha)
- CLTC (clathrin heavy chain)
- CTNNB1 (catenin beta 1)
- CUL1 (cullin 1)
- ESR1 (estrogen receptor 1)
- FN1 (fibronectin 1)
- FTHL17 (ferritin heavy chain like 17)
- GRB2 (growth factor receptor bound protein 2)
- GRK6 (G protein-coupled receptor kinase 6)
- HBQ1 (hemoglobin subunit theta 1)
- HSPA5 (heat shock protein family A (Hsp70) member 5)
- HSPA8 (heat shock protein family A (Hsp70) member 8)
- HSPA9 (heat shock protein family A (Hsp70) member 9)
- IQCF3 (IQ motif containing F3)
- KAT2A (lysine acetyltransferase 2A)
- KIR3DS1 (killer cell immunoglobulin like receptor, three Ig domains and short cytoplasmic tail 1)
- LILRB1 (leukocyte immunoglobulin like receptor B1)
- LILRB2 (leukocyte immunoglobulin like receptor B2)
- MCOLN3 (mucolipin TRP cation channel 3)
- MSN (moesin)
- NOTCH1 (notch receptor 1)
- PIK3R1 (phosphoinositide-3-kinase regulatory subunit 1)
- PKD2L1 (polycystin 2 like 1, transient receptor potential cation channel)
- PPP1R2B (PPP1R2 family member B)
- SFN (stratifin)
- SMARCA4 (SWI/SNF related BAF chromatin remodeling complex subunit ATPase 4)
- SRC (SRC proto-oncogene, non-receptor tyrosine kinase)
- STAT1 (signal transducer and activator of transcription 1)
- STAT3 (signal transducer and activator of transcription 3)
- STK32A (serine/threonine kinase 32A)
- STMN4 (stathmin 4)
- STX1B (syntaxin 1B)
- TAP2 (transporter 2, ATP binding cassette subfamily B member)
- TERF1 (telomeric repeat binding factor 1)
- TERF2 (telomeric repeat binding factor 2)
- VARS1 (valyl-tRNA synthetase 1)
- VCAM1 (vascular cell adhesion molecule 1)
- VHL (von Hippel-Lindau tumor suppressor)
- YWHAB (tyrosine 3-monooxygenase/tryptophan 5-monooxygenase activation protein beta)
- YWHAE (tyrosine 3-monooxygenase/tryptophan 5-monooxygenase activation protein epsilon)
- YWHAG (tyrosine 3-monooxygenase/tryptophan 5-monooxygenase activation protein gamma)
- YWHAH (tyrosine 3-monooxygenase/tryptophan 5-monooxygenase activation protein eta)
- YWHAQ (tyrosine 3-monooxygenase/tryptophan 5-monooxygenase activation protein theta)
- YWHAZ (tyrosine 3-monooxygenase/tryptophan 5-monooxygenase activation protein zeta)
